microRNA set: Klf3
Species: Mus musculus
Database: miEAA, NPInter mature

microRNAs (12):
mmu-miR-181a-5p, mmu-miR-181b-5p, mmu-miR-181c-5p, mmu-miR-181d-5p, mmu-miR-23a-3p, mmu-miR-23b-3p, mmu-miR-324-3p, mmu-miR-33-3p, mmu-miR-345-3p, mmu-miR-409-3p, mmu-miR-543-3p, mmu-miR-710
